GO term: SRP-dependent cotranslational protein targeting to membrane, signal sequence recognition
Species: Drosophila melanogaster
Database: Gene Ontology annotations
Description: The process in which SRP binds to the signal peptide in a nascent protein, causing protein elongation to pause, during cotranslational membrane targeting.
Identifier: GO:0006617
Synonyms: signal sequence recognition during SRP-dependent cotranslational protein targeting to membrane; SRP-dependent cotranslational membrane targeting, signal sequence recognition; SRP-dependent cotranslational protein-membrane targeting, signal sequence recognition
Parent terms: is a protein-containing complex assembly; part of SRP-dependent cotranslational protein targeting to membrane
Aspect: biological process
Evidence codes: IBA biological aspect of ancestor; IEA electronic annotation; NAS non-traceable author statement

Genes annotated directly (10):
- 7SLRNA:CR32864 (Signal recognition particle 7SL RNA CR32864): involved in, IEA
- 7SLRNA:CR42652 (Signal recognition particle 7SL RNA CR42652): involved in, IEA
- Srp14 (Signal recognition particle 14): involved in, NAS PMID:15901661
- Srp19 (Signal recognition particle 19): involved in, NAS PMID:15901661; IBA
- Srp54k (Signal recognition particle 54k): involved in, NAS PMID:15901661
- Srp68 (Signal recognition particle 68): involved in, NAS PMID:15901661
- Srp72 (Signal recognition particle 72): involved in, NAS PMID:15901661
- Srp9 (Signal recognition particle 9): involved in, NAS PMID:15901661
- SrpRalpha (Signal recognition particle receptor alpha): involved in, NAS PMID:15901661
- SrpRbeta (Signal recognition particle receptor beta): involved in, NAS PMID:15901661

Complexes and other annotated entities (2):
- Signal recognition particle receptor complex: involved in, NAS PMID:15901661
- Signal recognition particle: involved in, NAS PMID:15901661
